# nucleoside kinase activity

Organism: Homo sapiens
Source: Harmonizome dataset GO Molecular Function Annotations 2015
Set type: molecular function

Catalysis of the reaction: ATP + nucleoside = ADP + nucleoside monophosphate. (Gene Ontology, GO_0019206)

Genes (11):
- AK5 (adenylate kinase 5)
- DGUOK (deoxyguanosine kinase)
- DCK (deoxycytidine kinase)
- ADK (adenosine kinase)
- UCK2 (uridine-cytidine kinase 2)
- TK2 (thymidine kinase 2)
- UCKL1 (uridine-cytidine kinase 1 like 1)
- UCK1 (uridine-cytidine kinase 1)
- CMPK1 (cytidine/uridine monophosphate kinase 1)
- NDUFA10 (NADH:ubiquinone oxidoreductase subunit A10)
- TK1 (thymidine kinase 1)

Link: http://amigo.geneontology.org/amigo/term/GO:0019206
